# kdm6a

Organism: Homo sapiens
Source: Harmonizome dataset GeneRIF Biological Term Annotations
Set type: biological term
Association: gene-biological term associations from literature-supported statements describing functions of genes
Measurement: association by literature curation

lysine (K)-specific demethylase 6A. This gene is located on the X chromosome and is the corresponding locus to a Y-linked gene which encodes a tetratricopeptide repeat (TPR) protein. The encoded protein of this gene contains a JmjC-domain and catalyzes the demethylation of tri/dimethylated histone H3. Multiple alternatively spliced transcript variants have been found for this gene. [provided by RefSeq, Apr 2014] (NCBI Entrez Gene Database, 7403)

Genes (9):
BAP1, EZH2, KDM4C, KDM6A, KDM6B, KMT2D, PBRM1, SETD2, SMARCA4
